DGIdb Drug Targets 2026
Organism: Homo sapiens
Source: Harmonizome
Sets of proteins targeted by drugs by data aggregation

## CAPMATINIB HYDROCHLORIDE
Genes: MET

## CAFFEINE CITRATE
Genes: ADORA2B, ADORA1, ADORA3, ADORA2A

## ESMOLOL HYDROCHLORIDE
Genes: ADRB1, ADRB2

## ARV-771
Genes: VHL, BRD3, BRD2, BRD4

## GSK143
Genes: SYK, AURKA

## XL888
Genes: HSPA1A, HSP90AB1, NRAS, BRAF, HSP90AA1

## RAVOXERTINIB
Genes: MAPK3, MAP2K1, BRAF, MAPK1, NRAS

## WP814
Genes: ABCC1

## OMEGA-3 FATTY ACIDS
Genes: PTGS2

## 12R-HETE
Genes: LTB4R

## CYANOPINDOLOL
Genes: HTR1D, ADRB1

## STANOLONE
Genes: RXRA, RORC, NR3C1, ESR1, AR, NFE2L2

## CONTELTINIB
Genes: PTK2B, ALK, PTK2, IGF1R

## XD14
Genes: BRDT, BRD3, BRD2, BRD4

## IU1
Genes: USP14

## ATOSIBAN
Genes: OXTR, AVPR1B, AVPR2, AVPR1A

## PARATHION
An organothiophosphate insecticide that has formula C10H14NO5PS. (Chemical Entities of Biological Interest Ontology, CHEBI_27928)
Genes: ALDH1A1, CYP3A4

## MAPATUMUMAB
Genes: TNFRSF10A

## DA-8031
Genes: SLC6A4

## A-674563
Genes: LATS2, LATS1, AKT1

## RHODAMINE
Genes: AR

## SITS
Genes: ANO1

## CP94253
Genes: HTR1B

## RANIRESTAT
Genes: AKR1B1

## MIRIPIRIUM
Genes: HTT, USP1

## RILZABRUTINIB
Genes: BTK

## ALK INHIBITOR ASP3026
Genes: EML4, ALK

## METHOCTRAMINE HYDROCHLORIDE
Genes: NPSR1, BLM, MPHOSPH8

## PROPANIDID
Genes: BCHE, ACHE

## DITHIANON
Genes: AR

